# histone H3K9 deacetylase activity, NAD-dependent

Organism: Caenorhabditis elegans
Source: Gene Ontology annotations
Aspect: molecular function
Evidence codes: IBA biological aspect of ancestor

Catalysis of the reaction: histone H3 N6-acetyl-L-lysine (position 9) + NAD+ + H2O = histone H3 L-lysine (position 9) + 2''-O-acetyl-ADP-D-ribose + nicotinamide. This reaction transfers an acetyl group attached to a lysine residue in H3K9 to NAD, producing nicotinamide.

Genes annotated directly (2):
- sir-2.1 (NAD-dependent protein deacetylase sir-2.1): enables, IBA
- sir-2.4 (NAD-dependent protein deacetylase sir-2.4): enables, IBA

Identifier: GO:0046969
Synonyms: NAD-dependent H3-K9 histone deacetylase activity; NAD-dependent histone deacetylase activity (H3-K9 specific); NAD-dependent histone H3K9 deacetylase activity
Parent terms: is a histone deacetylase activity, NAD-dependent; is a histone H3K deacetylase activity
